Hsd17b7
Mus musculus, miEAA, miRTarBase mature

microRNAs (4):
mmu-miR-125a-3p mmu-miR-1955-5p mmu-miR-298-5p mmu-miR-709
